Relations of Homo sapiens CHCHD2P9 in curated interaction databases, through Pathway Commons

CHCHD2P9 interacts with AURKAIP1 (IntAct) [PMID 29568061]; CHCHD10 (IntAct) [PMID 28514442]; CLEC3A (IntAct) [PMID 28514442]; G3BP1 (IntAct) [PMID 24981860]; GTF2H3 (IntAct) [PMID 24981860]; H1-1 (IntAct) [PMID 30021884]; LUC7L (IntAct) [PMID 28514442]; MGST3 (IntAct) [PMID 29568061]; MYO3B (IntAct) [PMID 32707033]; NCAPG (IntAct) [PMID 24981860]; NEUROG3 (IntAct) [PMID 28514442]; PRDM11 (IntAct) [PMID 24981860]; PRMT2 (IntAct) [PMID 24981860]; SETD7 (IntAct) [PMID 24981860]; SMYD1 (IntAct) [PMID 24981860]; SPICE1 (IntAct) [PMID 24981860]; TDP1 (IntAct) [PMID 24981860]; TNFRSF13B (IntAct) [PMID 28514442]; VDAC2 (IntAct) [PMID 30021884]; YBX1 (IntAct) [PMID 22118625].